Organism: Candida dubliniensis CD36
Source: Gene Ontology annotations
Aspect: molecular function
Evidence codes: IEA electronic annotation

Genes annotated directly (1):
- HAT1: enables, IEA

GO term: histone H4K5 acetyltransferase activity
Catalysis of the reaction: acetyl-CoA + histone H4 L-lysine (position 5) = CoA + histone H4 N6-acetyl-L-lysine (position 5).
Identifier: GO:0043995
Synonyms: histone acetylase activity (H4-K5 specific); histone acetyltransferase activity (H4-K5 specific); histone lysine N-acetyltransferase activity (H4-K5 specific)
Parent terms: is a histone H4 acetyltransferase activity
